Regulator: mmu-miR-488-3p
Species: Mus musculus
Database: RegNetwork

Targets (340):
1810055G02Rik, 4933407I18Rik, Abcf3, Adam11, Adgrg1, Aebp2, Aff4, Agfg1, Ahsa1, AI597468, Akap17b, Akip1, Ankrd17, Ap3b1, Arfip2, Arhgef11, Armcx3, Arrb2, Art3, Aspa, Atad2b, Atf7ip, Atg101, Atg2b, Atl2,
Avpi1, AW549877, AW554918, Bank1, BC017612, Bmper, Bub1b, C1qtnf6, C77370, Ca13, Cacnb4, Calcr, Caprin1, Cbx5, Cbx8, Ccdc160, Ccdc47, Ccdc71, Ccdc91, Ccng1, Cdh12, Cdk13, Celf3, Cemip2, Cenpo,
Cep120, Cep85, Cep97, Cers6, Cfp, Cga, Cgnl1, Chgb, Clca1, Cnot6l, Col10a1, Col1a1, Copa, Copb1, Coxfa4, Creld1, Creld2, Csnk2b, Ctf2, Ctr9, Ctxn1, Cutc, Cxcl12, Cyb561d1, Cyrib,
Dab2ip, Dazl, Dcaf1, Dcc, Dclre1c, Dctd, Ddx4, Ddx42, Ddx50, Denr, Dmbx1, Dmrt3, Dnajc18, Dnd1, Dpagt1, Dtd2, E2f8, Ebf2, Edil3, Eif3a, Eif3j1, Emc4, Epha5, Erlec1, Ern1,
Esrrg, Exoc3l4, F3, Fam204a, Fars2, Fbxl20, Fbxl5, Fgfr3, Fggy, Frmd5, Fzd7, Gabbr1, Gabrb3, Gatd3a, Gdf1, Gldc, Gm2192, Gnas, Gnpda2, Gpr158, Gpr19, Gria3, Grm1, Gtf2h1, Gtf2i,
Gucy2f, Has2, Hdac2, Hddc3, Hikeshi, Hspd1, Hycc2, Id4, Ier2, Ifngr1, Igf1, Igf1r, Inhbe, Isl1, Itgb8, Itpr2, Ivns1abp, Kcnab3, Kcnb2, Kcnc1, Kcnma1, Kcns2, Kdm3b, Kifc1, Kmt2a,
Kng1, Larp6, Ldlrad4, Lgi1, Lhx6, Lin28b, Lin7a, Lmx1a, Lox, Loxl4, Lpp, Lrfn2, Lrp4, Lrrc28, Lrrc41, Lsm10, Mapk7, Mat2a, Mb21d2, Mbnl1, Med18, Mettl21c, Mgat5, Mien1, Mier1,
Mindy4, Mllt3, Mrps2, Msantd3, Msh6, Mtch2, Mtpap, Mx1, Naa35, Ncbp1, Nceh1, Nelfe, Nfia, Nkiras1, Nmu, Nox4, Nphs1, Nr2c2ap, Nr2e1, Nrip3, Nrxn3, Nsun7, Nudt2, Nudt7, Ocstamp,
Olfm1, Opcml, Osgin1, Otud4, P2ry10b, Pafah1b1, Pax3, Pcyt1a, Per1, Pfkfb3, Pgm5, Phb2, Pik3r1, Pikfyve, Pkia, Plaat5, Plrg1, Plscr1l1, Poldip2, Polr1h, Ppm1d, Ppm1g, Ppme1, Ppp1r15a, Ppp3ca,
Pramel3a, Prkg1, Prl2c3, Prrc2b, Ptgr3, Ptpn4, Pyroxd2, Qrfp, Rab11fip1, Rab14, Rab27b, Ralgapa2, Rassf8, Rbbp5, Rbm42, Rbpj, Recql, Rft1, Rfx3, Rhod, Rhot1, Riok3, Ripor2, Rnf149, Rnf186,
Rngtt, Rnpc3, Ro60, Rorc, Rprd2, Rps6ka6, Rps6kc1, Rsbn1l, Ryr3, Sap130, Sar1b, Scai, Scn8a, Sel1l3, Selenoi, Senp1, Sf3b1, Sgms1, Sh3bgrl, Sin3a, Slc17a1, Slc20a1, Slc35a2, Slc44a1, Slc4a7,
Smad7, Smgc, Snrpb, Snx12, Snx27, Socs7, Sp1, Sp100, Spag6, Srf, Srpx2, Srsf4, Sstr1, St6galnac3, St8sia2, Stam, Styk1, Supt20, Taf15, Tagap, Tanc2, Taok1, Tex52, Thsd7a, Tia1,
Tm2d2, Tmem167b, Tmem225, Tmem260, Tmem33, Tnfrsf12a, Tnfsf11, Tnrc6b, Trappc8, Trim66, Trit1, Trp53inp2, Tsc22d1, Tsc22d2, Tsen15, Tsks, Tspan7, Ttc39b, Ttn, Unc13b, Ust, Vegfb, Vegfd, Vps35, Wdr45,
Wfdc12, Wwp1, Xpot, Xrcc4, Ylpm1, Zbtb20, Zfand3, Zfhx3, Zfp143, Zfp148, Zfp281, Zfp318, Zfp420, Zfp513, Zw10
